Relations of Homo sapiens PLRG1 in MSigDB transcription factor motif sets, through Pathway Commons

PLRG1 has its expression controlled by ATP12A.